Organism: Mus musculus
Source: Gene Ontology annotations
Aspect: biological process
Evidence codes: IBA biological aspect of ancestor; IDA direct assay; IEA electronic annotation; IMP mutant phenotype; ISO sequence orthology; ISS sequence or structural similarity

Genes annotated directly (6):
- Gmppa: acts upstream of or within, IMP PMID:33755596 | involved in, IEA; ISO
- Gmppb: involved in, IMP PMID:38419795; IEA; ISS; IBA; 1 more
- Hk1 (hexokinase 1): involved in, IDA PMID:21273394
- Mpi (mannose phosphate isomerase): involved in, IMP PMID:24218558; IEA; IBA; ISO
- Pmm1 (phosphomannomutase 1): involved in, IEA
- Pmm2 (phosphomannomutase 2): involved in, IMP PMID:27053713; IEA; ISO

GO term: GDP-mannose biosynthetic process
The chemical reactions and pathways resulting in the formation of GDP-mannose, a substance composed of mannose in glycosidic linkage with guanosine diphosphate.
Identifier: GO:0009298
Synonyms: GDP-mannose anabolism; GDP-mannose biosynthesis; GDP-mannose formation; GDP-mannose synthesis
Parent terms: is a nucleotide-sugar biosynthetic process; is a GDP-mannose metabolic process
